Organism: Homo sapiens
Source: Enrichr library Rummagene transcription factors
Set type: gene sets mined from supplementary tables of open-access papers
Resource: https://rummagene.com/

Genes (35):
- EPPK1 (epiplakin 1)
- AKAP5 (A-kinase anchoring protein 5)
- COMP (cartilage oligomeric matrix protein)
- GALNT18 (polypeptide N-acetylgalactosaminyltransferase 18)
- ACOT4 (acyl-CoA thioesterase 4)
- RASGRP1 (RAS guanyl releasing protein 1)
- SLCO5A1 (solute carrier organic anion transporter family member 5A1)
- PADI1 (peptidyl arginine deiminase 1)
- TMEM63C (transmembrane protein 63C)
- MTUS1 (microtubule associated scaffold protein 1)
- ADPRH (ADP-ribosylarginine hydrolase)
- CHDH (choline dehydrogenase)
- LRRC34 (leucine rich repeat containing 34)
- FHDC1 (FH2 domain containing 1)
- MEOX1 (mesenchyme homeobox 1)
- DDX43 (DEAD-box helicase 43)
- BHMT2 (betaine--homocysteine S-methyltransferase 2)
- TINAGL1 (tubulointerstitial nephritis antigen like 1)
- RCAN3 (regulator of calcineurin 3)
- IGFN1 (immunoglobulin like and fibronectin type III domain containing 1)
- NCALD (neurocalcin delta)
- ERICH5 (glutamate rich 5)
- ZBTB46 (zinc finger and BTB domain containing 46)
- TMEM171 (transmembrane protein 171)
- PPP1R36 (protein phosphatase 1 regulatory subunit 36)
- PAX6 (paired box 6)
- CEACAM21 (CEA cell adhesion molecule 21)
- WNT3 (Wnt family member 3)
- CDK5R1 (cyclin dependent kinase 5 regulatory subunit 1)
- SLC7A7 (solute carrier family 7 member 7)
- OLFML2B (olfactomedin like 2B)
- RAPGEFL1 (Rap guanine nucleotide exchange factor like 1)
- ARHGAP31 (Rho GTPase activating protein 31)
- MELTF (melanotransferrin)
- AQP1 (aquaporin 1 (Colton blood group))

Set: PMC5918774-13287 2018 864 MOESM2 ESM.xls-sheet-hREPC AND AF MSC MSC
Study: PMC5918774
